Gene list: eif3j
Species: Homo sapiens
Database: Harmonizome dataset GeneRIF Biological Term Annotations
Description: eukaryotic translation initiation factor 3, subunit J. This gene encodes a core subunit of the eukaryotic initiation factor 3 complex, which participates in the initiation of translation by aiding in the recruitment of protein and mRNA components to the 40S ribosome. There are pseudogenes for this gene on chromosomes 1, 3, and 9. Alternative splicing results in multiple transcript variants encoding different isoforms. [provided by RefSeq, Sep 2013] (NCBI Entrez Gene Database, 8669)
Set type: biological term
Association: gene-biological term associations from literature-supported statements describing functions of genes
Measurement: association by literature curation

Genes (4):
EIF2S1, EIF3B, EIF1, EIF3J
